Panel: Cobblestone Malformations
Species: Homo sapiens
Database: PanelApp Australia gene panels (green: diagnostic grade; amber: borderline; red: low evidence)
Description: This panel was developed and used by the Australian Genomics Brain Malformations flagship. It is maintained by VCGS. Cobblestone lissencephaly is characterised by a nodular brain surface, ocular anomalies, and congenital muscular disorders. Cobblestone cortex results from overmigration of the neuroblasts and glial cells beyond the external glial limitations into the subarachnoid space. Please also consider the Lissencephaly and Band Heterotopia panel and the broader Malformations of cortical development superpanel if features are not entirely typical.
Parent terms: is a Neurology and neurodevelopmental disorders

Genes on the panel (13):
- COL3A1 (collagen type III alpha 1 chain): green, (biallelic; Polymicrogyria with or without vascular-type Ehlers-Danlos syndrome, MIM # 618343) PMID:28742248 PMID:19455184
- DAG1 (dystroglycan 1): red, (biallelic; Walker-Warburg syndrome associated with tectocerebellar dysraphia; Muscular dystrophy-dystroglycanopathy (congenital with brain and eye anomalies), type A, 9	(M) PMID:29337005
- FKRP (fukutin related protein): green, (biallelic; Muscular dystrophy-dystroglycanopathy (congenital with brain and eye anomalies), type A, 5, MIM# 613153)
- FKTN (fukutin): green, (biallelic; Muscular dystrophy-dystroglycanopathy (congenital with brain and eye anomalies), type A, 4, MIM# 253800)
- LAMA2 (laminin subunit alpha 2): green, (biallelic; Muscular dystrophy, congenital, merosin deficient or partially deficient, MIM# 607855) PMID:32827036
- LAMB1 (laminin subunit beta 1): green, (biallelic; Lissencephaly 5, MIM#	615191) PMID:23472759 PMID:25925986
- LARGE1 (LARGE xylosyl- and glucuronyltransferase 1): green, (biallelic; Muscular dystrophy-dystroglycanopathy (congenital with brain and eye anomalies), type A, 6, MIM# 613154)
- POMGNT1 (protein O-linked mannose N-acetylglucosaminyltransferase 1 (beta 1,2-)): green, (biallelic; Muscular dystrophy-dystroglycanopathy (congenital with brain and eye anomalies), type A, 3, MIM# 253280)
- POMGNT2 (protein O-linked mannose N-acetylglucosaminyltransferase 2 (beta 1,4-)): green, (biallelic; Muscular dystrophy-dystroglycanopathy (congenital with brain and eye anomalies, type A, 8, MIM# 614830)
- POMT1 (protein O-mannosyltransferase 1): green, (biallelic; Muscular dystrophy-dystroglycanopathy (congenital with brain and eye anomalies), type A, 1, MIM# 236670)
- POMT2 (protein O-mannosyltransferase 2): green, (biallelic; Muscular dystrophy-dystroglycanopathy (congenital with brain and eye anomalies), type A, 2, MIM# 613150)
- RXYLT1 (ribitol xylosyltransferase 1): green, (biallelic; Muscular dystrophy-dystroglycanopathy (congenital with brain and eye anomalies), type A, 10, MIM# 615041) PMID:23217329 PMID:23519211
- TMTC3 (transmembrane O-mannosyltransferase targeting cadherins 3): green, (biallelic; Lissencephaly 8 (MIM#617255)) PMID:27773428 PMID:28973161
